ABCB6 (Homo sapiens): relations recorded in curated interaction databases

ABCB6 interacts with ALCAM (BioGRID) [PMID 31536960]; ALPI (BioGRID) [PMID 33961781]; ARL5B (BioGRID) [PMID 33961781]; ARMC6 (BioGRID) [PMID 33961781]; ASPH (BioGRID) [PMID 33961781]; AUP1 (BioGRID) [PMID 33961781]; BMI1 (BioGRID) [PMID 24457600]; C1orf74 (BioGRID) [PMID 33961781]; CACNA2D1 (BioGRID) [PMID 31536960]; CCNF (BioGRID) [PMID 36114006]; CD3D (BioGRID) [PMID 33961781]; CD81 (IntAct) [PMID 32900848]; CEACAM21 (BioGRID) [PMID 26186194, 33961781]; CHIA (BioGRID) [PMID 33961781]; CLEC14A (BioGRID) [PMID 33961781]; CLEC2D (IntAct/BioGRID) [PMID 28514442, 33961781]; CTDSP1 (BioGRID) [PMID 33961781]; DCT (IntAct/BioGRID) [PMID 28514442]; DPEP1 (IntAct/BioGRID) [PMID 28514442, 33961781]; E2F1 (BIND) [PMID 12808131]; ERGIC3 (BioGRID) [PMID 26186194]; ESR1 (IntAct/BioGRID) [PMID 31527615]; FANCD2 (BioGRID) [PMID 22258451]; FLOT2 (BioGRID) [PMID 26186194]; GNAI2 (IntAct/BioGRID) [PMID 26186194, 28514442, 33961781].
ABCB6 interacts with GP9 (BioGRID) [PMID 33961781]; GPR182 (BioGRID) [PMID 33961781]; GPRC5B (BioGRID) [PMID 33961781]; GRPR (IntAct/BioGRID) [PMID 28514442, 33961781]; HAX1 (BioGRID) [PMID 33961781]; HLA-B (BioGRID) [PMID 33961781]; HLA-DMB (BioGRID) [PMID 33961781]; HLA-DPA1 (BioGRID) [PMID 26186194]; IFT27 (BioGRID) [PMID 33961781]; IGHM (BioGRID) [PMID 33961781]; KLRC1 (BioGRID) [PMID 33961781]; KLRD1 (BioGRID) [PMID 33961781]; LDLRAD1 (BioGRID) [PMID 33961781]; LRRC25 (BioGRID) [PMID 33961781]; MAX (BIND) [PMID 12808131]; MCAM (BioGRID) [PMID 31536960]; MIOX (BioGRID) [PMID 33961781]; MRAP2 (IntAct/BioGRID) [PMID 28514442, 33961781]; MYC (BIND) [PMID 12808131]; NPC1 (BioGRID) [PMID 33144569]; NPTN (BioGRID) [PMID 31536960]; PCDHA12 (IntAct/BioGRID) [PMID 28514442]; PCSK1 (BioGRID) [PMID 33961781]; PIK3R3 (IntAct/BioGRID) [PMID 18230642, 18624398]; PLEKHA4 (BioGRID) [PMID 31091453].
ABCB6 interacts with POMK (IntAct/BioGRID) [PMID 32707033]; PPTC7 (BioGRID) [PMID 33961781]; RAMP2 (BioGRID) [PMID 33961781]; RAMP3 (BioGRID) [PMID 33961781]; RNF126 (BioGRID) [PMID 26186194]; RNF2 (BioGRID) [PMID 24457600]; SDCBP (IntAct) [PMID 26787460]; SGCA (BioGRID) [PMID 33961781]; SLC1A5 (BioGRID) [PMID 31536960]; SMAD1 (BIND) [PMID 15761153]; SMAD4 (BIND) [PMID 15761153]; SMURF1 (BIND) [PMID 15761153]; SMURF2 (BIND) [PMID 15761153]; SPCS3 (BioGRID) [PMID 33961781]; TAF1 (BIND) [PMID 12808131]; TMEM154 (BioGRID) [PMID 33961781]; TMEM59 (BioGRID) [PMID 33961781]; TMPRSS11B (BioGRID) [PMID 33961781]; TNF (BioGRID) [PMID 26186194]; TOLLIP (IntAct/BioGRID) [PMID 21903422]; TOMM40 (BioGRID) [PMID 22939629]; TOR1AIP2 (BioGRID) [PMID 31536960]; TRIM67 (BioGRID) [PMID 36215168]; TSG101 (IntAct) [PMID 19549727]; TTYH1 (BioGRID) [PMID 33961781].
ABCB6 interacts with UPK2 (BioGRID) [PMID 33961781]; VIRMA (BioGRID) [PMID 29507755]; VSIG4 (BioGRID) [PMID 33961781]; ZRANB1 (BioGRID) [PMID 35944360].